Thyroid Dysgenesis
Homo sapiens, DisGeNET, all sources

UMLS: C1563716
Class: Congenital Abnormality

Score 0.3 or more (3):
TSHR, PAX8, CDCA8

Score 0.1 to 0.3 (2):
FOXE1, GLI3

Score below 0.1, mostly text-mined (19):
NKX2-1, NKX2-5, TTF1, TTF2, JAG1, DYRK1A, HLA-A, ISL1, SLC26A4, SLC5A5, TAFAZZIN, THRB, TSHB, NTN1, WWTR1, DUOX1, DNAJC17, TUBB1, GLIS3
